Gene set: snrna binding
Species: Homo sapiens
Database: Harmonizome dataset GO Molecular Function Annotations
Description: Interacting selectively and non-covalently with a small nuclear RNA (snRNA). (Gene Ontology, GO_0017069)
Link: http://amigo.geneontology.org/amigo/term/GO:0017069
Set type: molecular function
Association: gene-molecular function associations from curated gene annotations
Measurement: association by literature curation

Genes (22):
CCNT1 CDK9 DDX21 DDX39B EIF5A GEMIN5 HEXIM1 HEXIM2 ISG20 LSM11 LSM2 LSM7 LSM8 PRPF4 PRPF8 RBM22 RO60 SART3 SNRPA SNRPB2 SNRPC SNU13
